Cell type: Astrocyte, Intestine
Species: Mus musculus
Database: CellMarker 2.0
Cell Ontology: CL:0000127
Papers: Gut-licensed IFNγ + NK cells drive LAMP1 + TRAIL + anti-inflammatory astrocytes. Nature 2021 (PMID 33408417)
Tissue: Intestine
Condition: normal

Marker genes (8):
- Aldh1l1 (aldehyde dehydrogenase 1 family, member L1): experiment (PMID 33408417)
- Aldoc (aldolase C, fructose-bisphosphate): experiment (PMID 33408417)
- Aqp4 (aquaporin 4): experiment (PMID 33408417)
- Gfap (glial fibrillary acidic protein): experiment (PMID 33408417)
- Mfge8 (milk fat globule EGF and factor V/VIII domain containing): experiment (PMID 33408417)
- S100b (S100 protein, beta polypeptide, neural): experiment (PMID 33408417)
- Slc1a2 (solute carrier family 1 (glial high affinity glutamate transporter), member 2): experiment (PMID 33408417)
- Slc1a3 (solute carrier family 1 (glial high affinity glutamate transporter), member 3): experiment (PMID 33408417)
